Organism: Danio rerio
Source: Gene Ontology annotations
Aspect: biological process
Evidence codes: IBA biological aspect of ancestor; IEA electronic annotation; ISS sequence or structural similarity; TAS traceable author statement

Genes annotated directly (3):
- fam91a1 (family with sequence similarity 91 member A1): involved in, ISS; IBA
- timm23a (translocase of inner mitochondrial membrane 23 homolog a (yeast)): involved in, TAS PMID:12191765
- wdr11 (WD repeat domain 11): involved in, ISS

Genes annotated directly: involved in, IEA (98):
- ipo4 (importin 4)
- f8a (coagulation factor VIII associated)
- mlpha (melanophilin a)
- sytl1 (synaptotagmin-like 1)
- ap1b1 (adaptor related protein complex 1 subunit beta 1)
- sgip1a (SH3GL interacting endocytic adaptor 1a)
- rims2b (regulating synaptic membrane exocytosis 2b)
- rph3aa (rabphilin 3A homolog (mouse), a)
- snx9a (sorting nexin 9a)
- sec61g (SEC61 translocon subunit gamma)
- snapin (SNAP associated protein)
- tgfbrap1 (transforming growth factor, beta receptor associated protein 1)
- gga3b (golgi associated, gamma adaptin ear containing, ARF binding protein 3b)
- vps41 (VPS41 subunit of HOPS complex)
- ap1m3 (adaptor related protein complex 1 subunit mu 3)
- sgip1b (SH3GL interacting endocytic adaptor 1b)
- sytl3 (synaptotagmin-like 3)
- ap3b2 (adaptor related protein complex 3 subunit beta 2)
- rph3ab (rabphilin 3A homolog (mouse), b)
- xpo1a (exportin 1 (CRM1 homolog, yeast) a)
- gga3a (golgi associated, gamma adaptin ear containing, ARF binding protein 3a)
- si:ch211-266g18.9 (si:ch211-266g18.9)
- ap3d1 (adaptor related protein complex 3 subunit delta 1)
- myripa (myosin VIIA and Rab interacting protein a)
- ipo11 (importin 11)
- mlphb (melanophilin b)
- ipo8 (importin 8)
- ipo13a (importin 13a)
- rims1a (regulating synaptic membrane exocytosis 1a)
- rab3c (RAB3C, member RAS oncogene family)
- sec24a (SEC24 homolog A, COPII coat complex component)
- stx2a (syntaxin 2a)
- cltca (clathrin, heavy chain a (Hc))
- cltcb (clathrin, heavy chain b (Hc))
- gga1 (golgi associated, gamma adaptin ear containing, ARF binding protein 1)
- snx10a (sorting nexin 10a)
- si:dkey-9k7.3 (si:dkey-9k7.3)
- stx3a (syntaxin 3a)
- sec24c (SEC24 homolog C, COPII coat complex component)
- exoc6b (exocyst complex component 6B)
- xpo7 (exportin 7)
- ap5m1 (adaptor related protein complex 5 subunit mu 1)
- copb1 (coat protein complex I subunit beta 1)
- stx12l (syntaxin 12, like)
- cltb (clathrin, light chain B)
- sec24b (SEC24 homolog B, COPII coat complex component)
- cse1l (chromosome segregation 1 like)
- snx10b (sorting nexin 10b)
- tnpo2b (transportin 2b)
- rims1b (regulating synaptic membrane exocytosis 1b)
- copg2 (coat protein complex I subunit gamma 2)
- ipo13b (importin 13b)
- ap1s3a (adaptor related protein complex 1 subunit sigma 3a)
- kpnb1 (karyopherin subunit beta 1)
- rims2a (regulating synaptic membrane exocytosis 2a)
- selenos (selenoprotein S)
- tsnare1 (T-SNARE Domain Containing 1)
- ap1m1 (adaptor related protein complex 1 subunit mu 1)
- stx7l (syntaxin 7-like)
- xpo1b (exportin 1 (CRM1 homolog, yeast) b)
- stx12 (syntaxin 12)
- cltcl1 (clathrin heavy chain like 1)
- sar1aa (secretion associated, Ras related GTPase 1Aa)
- sytl5 (synaptotagmin-like 5)
- stx2b (syntaxin 2b)
- xpo5 (exportin 5)
- exoc6 (exocyst complex component 6)
- cog3 (component of oligomeric golgi complex 3)
- sec23a (Sec23 homolog A, coat complex II component)
- ap2m1b (adaptor related protein complex 2 subunit mu 1b)
- stx18 (syntaxin 18)
- sec23b (SEC23 homolog B, coat complex II component)
- stx16 (syntaxin 16)
- vti1a
- vps39 (VPS39 subunit of HOPS complex)
- tnpo1 (transportin 1)
- myripb (myosin VIIA and Rab interacting protein b)
- nup214 (nucleoporin 214)
- ap3b1a (adaptor related protein complex 3 subunit beta 1a)
- xpo6 (exportin 6)
- snx6 (sorting nexin 6)
- tomm20b (translocase of outer mitochondrial membrane 20b)
- srpra (SRP receptor subunit alpha)
- si:ch211-266g18.6 (si:ch211-266g18.6)
- ap4e1 (adaptor related protein complex 4 subunit epsilon 1)
- ap1g2 (adaptor related protein complex 1 subunit gamma 2)
- si:ch73-193i22.1 (si:ch73-193i22.1)
- sec24d (SEC24 homolog D, COPII coat complex component)
- ap2a1 (adaptor related protein complex 2 subunit alpha 1)
- rab3da (RAB3D, member RAS oncogene family, a)
- vps18 (VPS18 core subunit of CORVET and HOPS complexes)
- snx11 (sorting nexin 11)
- napba (N-ethylmaleimide-sensitive factor attachment protein, beta a)
- snx9b (sorting nexin 9b)
- sytl2b (synaptotagmin-like 2b)
- sytl2a (synaptotagmin-like 2a)
- ap2m1a (adaptor related protein complex 2 subunit mu 1a)
- cfap45 (cilia and flagella associated protein 45)

Genes annotated directly: involved in, IBA (28):
- arf5 (ADP-ribosylation factor 5)
- arfrp1 (ARF related protein 1)
- arl14 (ARF like GTPase 14)
- arl5a (ARF like GTPase 5A)
- arl6 (ARF like GTPase 6)
- dnajc27 (DnaJ heat shock protein family (Hsp40) member C27)
- ift22
- rab18b (RAB18B, member RAS oncogene family)
- rab1aa (RAB1A, member RAS oncogene family a)
- rab38c (RAB38c, member of RAS oncogene family)
- rab41 (RAB41, member RAS oncogene family)
- rabl2 (RAB, member of RAS oncogene family-like 2)
- rabl3 (RAB, member of RAS oncogene family-like 3)
- si:ch1073-165f9.2 (si:ch1073-165f9.2)
- snx8a (sorting nexin 8a)
- snx8b (sorting nexin 8b)
- stx17 (syntaxin 17)
- stx5al (syntaxin 5A, like)
- stxbp1a (syntaxin binding protein 1a)
- tmed2 (transmembrane p24 trafficking protein 2)
- tmed6 (transmembrane p24 trafficking protein 6)
- tmed7 (transmembrane p24 trafficking protein 7)
- trim23 (tripartite motif containing 23)
- vps33a (VPS33A core subunit of CORVET and HOPS complexes)
- vps33b (VPS33B late endosome and lysosome associated)
- vps45 (vacuolar protein sorting 45 homolog)
- wls (Wnt ligand secretion mediator)
- zgc:77650 (zgc:77650)

Genes annotated directly: involved in, IEA; IBA (7):
- napbb (N-ethylmaleimide-sensitive factor attachment protein, beta b)
- napga (N-ethylmaleimide-sensitive factor attachment protein, gamma a)
- stx1a (syntaxin 1A (brain))
- vipas39 (VPS33B interacting protein, apical-basolateral polarity regulator, spe-39 homolog)
- vps26a (VPS26, retromer complex component A)
- vps26b (VPS26, retromer complex component B)
- vps26bl (vacuolar protein sorting 26 homolog B, like)

Further genes annotated to more specific terms (72):
- cchcr1 (coiled-coil alpha-helical rod protein 1)
- dnajc15 (DnaJ heat shock protein family (Hsp40) member C15)
- dnajc19 (DnaJ heat shock protein family (Hsp40) member C19)
- dzip1 (DAZ interacting zinc finger protein 1)
- erbin (erbb2 interacting protein)
- fam53b (family with sequence similarity 53 member B)
- gnptab (N-acetylglucosamine-1-phosphate transferase subunits alpha and beta)
- grip1 (glutamate receptor interacting protein 1)
- grpel2 (GrpE like 2, mitochondrial)
- hikeshi (heat shock protein nuclear import factor hikeshi)
- hspa8 (heat shock protein 8)
- ipo5 (importin 5)
- kpna1 (karyopherin subunit alpha 1)
- kpna3 (karyopherin subunit alpha 3)
- kpna5 (karyopherin subunit alpha 5)
- kpna6 (karyopherin subunit alpha 6)
- lonp2 (lon peptidase 2, peroxisomal)
- lrrc7 (leucine rich repeat containing 7)
- mon1a (MON1 secretory trafficking family member A)
- mon1ba (MON1 secretory trafficking family member Ba)
- mon1bb (MON1 secretory trafficking family member Bb)
- nup107 (nucleoporin 107)
- nup133 (nucleoporin 133)
- nup153 (nucleoporin 153)
- nup188 (nucleoporin 188)
- nup35 (nucleoporin 35)
- nup54 (nucleoporin 54)
- nup62l (nucleoporin 62 like)
- nup85 (nucleoporin 85)
- nup88 (nucleoporin 88)
- nup93 (nucleoporin 93)
- nup98 (nucleoporin 98 and 96 precursor)
- nutf2
- pam16 (presequence translocase associated motor 16)
- pex12 (peroxisomal biogenesis factor 12)
- pex14 (peroxisomal biogenesis factor 14)
- pex2 (peroxisomal biogenesis factor 2)
- pex5lb (peroxisomal biogenesis factor 5-like b)
- pom121 (POM121 transmembrane nucleoporin)
- prickle1b (prickle homolog 1b)
- ptpn23a (protein tyrosine phosphatase, non-receptor type 23, a)
- ptpn23b (protein tyrosine phosphatase, non-receptor type 23, b)
- pttg1ip2
- pttg1ipa (PTTG1 interacting protein a)
- rab11a (RAB11a, member RAS oncogene family)
- ran (RAN, member RAS oncogene family)
- rilpl1 (Rab interacting lysosomal protein-like 1)
- rilpl2 (Rab interacting lysosomal protein-like 2)
- romo1 (reactive oxygen species modulator 1)
- scarb2b (scavenger receptor class B, member 2b)
- scrib (scribble planar cell polarity protein)
- sec61a1b (SEC61 translocon subunit alpha 1b)
- snf8 (SNF8 subunit of ESCRT-II)
- snupn (snurportin 1)
- sorl1 (sortilin-related receptor, L(DLR class) A repeats containing)
- srp54 (signal recognition particle 54)
- strada (STE20 related adaptor alpha)
- timm17b (translocase of inner mitochondrial membrane 17 homolog B (yeast))
- timm21 (translocase of inner mitochondrial membrane 21)
- timm50 (translocase of inner mitochondrial membrane 50 homolog (S. cerevisiae))
- tomm40 (translocase of outer mitochondrial membrane 40 homolog (yeast))
- tpra (translocated promoter region a, nuclear basket protein)
- tprb (translocated promoter region b, nuclear basket protein)
- tram1 (translocation associated membrane protein 1)
- trarg1a (trafficking regulator of GLUT4 (SLC2A4) 1a (gene/pseudogene))
- vps25 (vacuolar protein sorting 25 homolog)
- vps35 (VPS35 retromer complex component)
- vps36 (vacuolar protein sorting 36 homolog)
- vps37ba (VPS37B subunit of ESCRT-I a)
- vps37d (VPS37D subunit of ESCRT-I)
- vps8 (VPS8 subunit of CORVET complex)
- xpo4 (exportin 4)

GO term: intracellular protein transport
The directed movement of proteins in a cell, including the movement of proteins between specific compartments or structures within a cell, such as organelles of a eukaryotic cell.
Identifier: GO:0006886
Parent terms: is a protein transport; is a intracellular transport; part of intracellular protein localization
Child terms with annotated genes: protein import into nucleus (35); protein export from nucleus (11); protein targeting to vacuole (11); protein transport within lipid bilayer (2); protein transport to vacuole involved in ubiquitin-dependent protein catabolic process via the multivesicular body sorting pathway (5); intracellular protein transmembrane transport (20); endosome to plasma membrane protein transport (7)
